# mismatch base pair DNA N-glycosylase activity

Organism: Bos taurus
Source: Gene Ontology annotations
Aspect: molecular function
Evidence codes: IEA electronic annotation

Catalysis of the removal of single bases present in mismatches by the cleavage the N-C1' glycosidic bond between the target damaged DNA base and the deoxyribose sugar. The reaction releases a free base and leaves an apurinic/apyrimidinic (AP) site.

Genes annotated directly (1):
- TDG (thymine DNA glycosylase): enables, IEA

Further genes annotated to more specific terms (3):
MBD4, MUTYH, PCNA

Identifier: GO:0000700
Parent terms: is a DNA N-glycosylase activity
Child terms with annotated genes: purine-specific mismatch base pair DNA N-glycosylase activity (2); pyrimidine-specific mismatch base pair DNA N-glycosylase activity (2)
